Organism: Homo sapiens
Source: GeneSigDB
Tissue: Viral
Study organism: Human
Source paper: PMID 18590516, TableS11

Genes (94):
ABCB6 AHSG AL096870.1 AL360181.1 ALDH3A2 ALG12 ANXA6 APOC3 ATP10D C18ORF21 C5 CAD CCDC80 CCND1 CD59 CDIN1 CLIC2 CLU COCH CSAG1 CSAG2 CTNNAL1 CTSE CXCL2 DDIT3
DGAT2 DHRS3 EEPD1 EIF2S2 EIF4ENIF1 ELOVL6 ELP2 F2 FTL GAL GALNT1 GAS5 GDF15 GLUD1 GNB1 H1-2 H2AC19 H2AC20 H2AC25 HNRNPDL HP IBA57-DT IGFBP3 INSIG1 ISG15
LMF1 LPCAT3 LTBP1 MAGEA1 MAGEA6 MAL2 MARCHF10 MFF MMD MRPL13 MYL12A NOP10 NOSTRIN OAT OPTN P3H2 PARK7 PCSK5 PEG10 PGAM1 PGPEP1 PRDX4 PUSL1 PYGL REPS1
RNF115 RNF144A RWDD2B SERPINC1 SLC1A3 SLC30A9 SOX9 SPP1 STAU2 STPG1 TALDO1 TCTA THBS1 TMEM63A TPGS2 TRIP6 TXN UAP1 ZNF202

Signature: Viral_Ciccaglione08_102genes
Additional file 1. Fold-changes (FC) and functional categories of 103 selected genes (104 probes) modulated by HCV. A table showing a list of 103 genes found to be modulated by HCV. For each gene  the table reports gene name  gene symbol  primary gene ID  fold-change in dataset 1 and in dataset 2  as well as the known molecular function or biological process.
